# PE(22:5(7Z,10Z,13Z,16Z,19Z)/22:6(4Z,7Z,10Z,13Z,16Z,19Z))

Organism: Homo sapiens
Source: Harmonizome dataset HMDB Metabolites of Enzymes
Set type: metabolite
Association: protein-metabolite associations by manual literature curation
Measurement: association by literature curation

Genes (42):
- ABHD4 (abhydrolase domain containing 4, N-acyl phospholipase B)
- ATP10A (ATPase phospholipid transporting 10A (putative))
- ATP10B (ATPase phospholipid transporting 10B (putative))
- ATP10D (ATPase phospholipid transporting 10D (putative))
- ATP11A (ATPase phospholipid transporting 11A)
- ATP11B (ATPase phospholipid transporting 11B (putative))
- ATP11C (ATPase phospholipid transporting 11C (ATP11C blood group))
- ATP8A1 (ATPase phospholipid transporting 8A1)
- ATP8A2 (ATPase phospholipid transporting 8A2)
- ATP8B1 (ATPase phospholipid transporting 8B1)
- ATP8B2 (ATPase phospholipid transporting 8B2)
- ATP8B3 (ATPase phospholipid transporting 8B3)
- ATP8B4 (ATPase phospholipid transporting 8B4 (putative))
- ATP9A (ATPase phospholipid transporting 9A)
- CEPT1 (choline/ethanolamine phosphotransferase 1)
- NAPEPLD (N-acyl phosphatidylethanolamine phospholipase D)
- PEBP1 (phosphatidylethanolamine binding protein 1)
- PEBP4 (phosphatidylethanolamine binding protein 4)
- PEMT (phosphatidylethanolamine N-methyltransferase)
- PISD (phosphatidylserine decarboxylase)
- PLA2G10 (phospholipase A2 group X)
- PLA2G12B (phospholipase A2 group XIIB)
- PLA2G1B (phospholipase A2 group IB)
- PLA2G2D (phospholipase A2 group IID)
- PLA2G2E (phospholipase A2 group IIE)
- PLA2G2F (phospholipase A2 group IIF)
- PLA2G3 (phospholipase A2 group III)
- PLA2G4A (phospholipase A2 group IVA)
- PLA2G4B (phospholipase A2 group IVB)
- PLA2G5 (phospholipase A2 group V)
- PLA2G6 (phospholipase A2 group VI)
- PLD1 (phospholipase D1)
- PLD2 (phospholipase D2)
- PLD3 (phospholipase D family member 3)
- PLD4 (phospholipase D family member 4)
- PLSCR1 (phospholipid scramblase 1)
- PLSCR2 (phospholipid scramblase 2)
- PLSCR3 (phospholipid scramblase 3)
- PLSCR4 (phospholipid scramblase 4)
- PLSCR5 (phospholipid scramblase family member 5)
- PLTP (phospholipid transfer protein)
- SELENOI (selenoprotein I)

Link: http://www.hmdb.ca/metabolites/HMDB09672
